Set: PBMC-L2-CD4+ Proliferating T
Species: Homo sapiens
Database: Enrichr library Azimuth 2023
Set type: marker genes of a cell type
Resource: https://azimuth.hubmapconsortium.org/

Genes (9):
- ASPM (assembly factor for spindle microtubules)
- CENPF (centromere protein F)
- NUSAP1 (nucleolar and spindle associated protein 1)
- PCLAF (PCNA clamp associated factor)
- PTTG1 (PTTG1 regulator of sister chromatid separation, securin)
- RRM2 (ribonucleotide reductase regulatory subunit M2)
- TOP2A (DNA topoisomerase II alpha)
- TPX2 (TPX2 microtubule nucleation factor)
- TYMS (thymidylate synthetase)
